labellar taste bristle
Drosophila melanogaster, Alliance of Genome Resources curated wild-type expression

Gustatory bristle on the outer surface of the labellum (Shanbhag et al., 2002). It is innervated by either 2 or 4 chemosensory neurons and one mechanosensory neuron (Shanbhag et al., 2002). There are 31 of these on each side, which can be divided into three subtypes based on length and number of chemosensory neurons, but there is some variability in the number of each subtype (Shanbhag et al., 2002).

Identifier: FBbt:00004162
Synonyms: lateral sensillum of labellum
Parent terms: is a adult head bristle; is a adult labellum sensillum; is a taste bristle; is a mechanosensory chaeta
Child terms with annotated genes: large labellar taste bristle (18); short labellar taste bristle (41); bitter-sensitive labellar taste bristle (40)

Genes expressed here (35):
- Ir11a (Ionotropic receptor 11a): (adult stage, in situ reporter) PMID:30315166
- Ir56a (Ionotropic receptor 56a): (adult stage, in situ reporter) PMID:30315166
- Obp19d (Odorant-binding protein 19d): (adult stage, in situ reporter) PMID:11729153
- Obp56e (Odorant-binding protein 56e): (adult stage, in situ reporter) PMID:11729153
- trpl (transient receptor potential-like): (adult stage, in situ reporter) PMID:24013593
- Desi (Desiccate): (adult stage, in situ reporter) PMID:26610608
- Ir94b (Ionotropic receptor 94b): (adult stage, in situ reporter) PMID:30315166
- Mvl (Malvolio): (adult stage, in situ reporter) PMID:7621816
- Obp49a (Odorant-binding protein 49a): (adult stage, immunohistochemistry) PMID:23972598
- Obp56g (Odorant-binding protein 56g): (adult stage, in situ reporter) PMID:11729153
- Ir7c (Ionotropic receptor 7c): (adult stage, in situ reporter) PMID:30315166
- ppk28 (pickpocket 28): (adult stage, RNA in situ) PMID:20364123; (adult stage, in situ reporter) PMID:20364123
- Ir47a (Ionotropic receptor 47a): (adult stage, in situ reporter) PMID:30315166
- Ir25a (Ionotropic receptor 25a): (adult stage, in situ reporter) PMID:30315166
- Obp83cd (Odorant-binding protein 83cd): (adult stage, in situ reporter) PMID:11729153
- Obp57c (Odorant-binding protein 57c): (adult stage, in situ reporter) PMID:11729153
- Gr64e (Gustatory receptor 64e): (adult stage, in situ reporter) PMID:22057190
- ppk11 (pickpocket 11): (adult stage, in situ reporter) PMID:12848938; (adult stage, in situ reporter) PMID:22632976
- Ir56b (Ionotropic receptor 56b): (adult stage, in situ reporter) PMID:30315166
- Ir56d (Ionotropic receptor 56d): (adult stage, in situ reporter) PMID:30315166
- Ir76b (Ionotropic receptor 76b): (adult stage, in situ reporter) PMID:28099851; (adult stage, in situ reporter) PMID:30315166
- Gr22e (Gustatory receptor 22e): (adult stage, in situ reporter) PMID:18067151; (adult stage, in situ reporter) PMID:11516643
- pros (prospero): (pupal stage P6, in situ reporter) PMID:10777805; (adult stage, in situ reporter) PMID:9592110
- Ir94e (Ionotropic receptor 94e): (adult stage, in situ reporter) PMID:30315166
- Ir7a (Ionotropic receptor 7a): (adult stage, in situ reporter) PMID:30315166
- Ir60d (Ionotropic receptor 60d): (adult stage, in situ reporter) PMID:30315166
- Gr22f (Gustatory receptor 22f): (adult stage, in situ reporter) PMID:11516643
- dpr1 (defective proboscis extension response 1): (adult stage, in situ reporter) PMID:11978823
- Gr28b (Gustatory receptor 28b): (adult stage, in situ reporter) PMID:11516643; (adult stage, in situ reporter) PMID:18067151
- Gr5a (Gustatory receptor 5a): (adult stage, in situ reporter) PMID:25702577; (adult stage, in situ reporter) PMID:16763022; 2 more
- Gr66a (Gustatory receptor 66a): (adult stage, in situ reporter) PMID:11516643; (adult stage, in situ reporter) PMID:23178127; 3 more
- Gr59b (Gustatory receptor 59b): (adult stage, in situ reporter) PMID:11516643
- Ir60c (Ionotropic receptor 60c): (adult stage, in situ reporter) PMID:30315166
- Galphas (G protein alpha subunit s): (adult stage, immunohistochemistry) PMID:16763022
- Gr64f (Gustatory receptor 64f): (adult stage, in situ reporter) PMID:23178127

Further genes annotated to more specific terms (31):
Gr58b, Gr64b, Gr57a, Gr59c, Gr22c, Gr36b, Gr93a, Gr61a, Gr36a, Gr28a, Gr2a, Gr39a, Gr89a, TrpA1, Gr59d, Gr8a, Gr22d, Gr98d, Gr98c, Gr64c, Gr39b, Gr47a, Gr32a, Gr36c, Gr22b,
Gr59a, Gr92a, Gr93b, Gr33a, Gr98b, fuss
